MP:0002411 decreased susceptibility to bacterial infection
Mus musculus, Enrichr library MGI Mammalian Phenotype 2017

Set type: genes associated with a phenotype

Genes (56):
- Adgre5 (adhesion G protein-coupled receptor E5)
- Apcs (amyloid P component, serum)
- B2m (beta-2 microglobulin)
- C4a (complement C4A)
- Casp12 (caspase 12)
- Ccl3 (C-C motif chemokine ligand 3)
- Ccr1 (C-C motif chemokine receptor 1)
- Ccr6 (C-C motif chemokine receptor 6)
- Ccr7 (C-C motif chemokine receptor 7)
- Cd14 (CD14 antigen)
- Chit1 (chitinase 1)
- Coro1a (coronin, actin binding protein 1A)
- Cxcl16 (C-X-C motif chemokine ligand 16)
- Cxcl5 (C-X-C motif chemokine ligand 5)
- Cyld (CYLD lysine 63 deubiquitinase)
- Dcn (decorin)
- Ebag9 (estrogen receptor-binding fragment-associated gene 9)
- Foxn1 (forkhead box N1)
- Gucy2c (guanylate cyclase 2c)
- Ifnb1 (interferon beta 1, fibroblast)
- Ifngr1 (interferon gamma receptor 1)
- Il13 (interleukin 13)
- Il18 (interleukin 18)
- Il27ra (interleukin 27 receptor, alpha)
- Inpp1 (inositol polyphosphate-1-phosphatase)
- Irf5 (interferon regulatory factor 5)
- Itgb2 (integrin beta 2)
- Kat14 (lysine acetyltransferase 14)
- Mbtps1 (membrane-bound transcription factor peptidase, site 1)
- Mmp28 (matrix metallopeptidase 28 (epilysin))
- Mmp7 (matrix metallopeptidase 7)
- Mmp9 (matrix metallopeptidase 9)
- Pla2g7 (phospholipase A2, group VII (platelet-activating factor acetylhydrolase, plasma))
- Plcb2 (phospholipase C, beta 2)
- Ptafr (platelet-activating factor receptor)
- Ptpn13 (protein tyrosine phosphatase, non-receptor type 13)
- Ptpn6 (protein tyrosine phosphatase, non-receptor type 6)
- Ptprz1 (protein tyrosine phosphatase receptor type Z, polypeptide 1)
- Sdc1 (syndecan 1)
- Spp1 (secreted phosphoprotein 1)
- Siglec1 (sialic acid binding Ig-like lectin 1, sialoadhesin)
- Slc11a1 (solute carrier family 11 (proton-coupled divalent metal ion transporters), member 1)
- Snca (synuclein, alpha)
- Sulf1 (sulfatase 1)
- Tap1 (transporter 1, ATP-binding cassette, sub-family B (MDR/TAP))
- Ticam1 (TIR domain containing adaptor molecule 1)
- Timp1 (tissue inhibitor of metalloproteinase 1)
- Tlr4 (toll-like receptor 4)
- Tlr5 (toll-like receptor 5)
- Tnf (tumor necrosis factor)
- Tnfrsf1a (tumor necrosis factor receptor superfamily, member 1a)
- Tnfrsf1b (tumor necrosis factor receptor superfamily, member 1b)
- Tnfsf10 (tumor necrosis factor (ligand) superfamily, member 10)
- Ucp2 (uncoupling protein 2 (mitochondrial, proton carrier))
- Vtcn1 (V-set domain containing T cell activation inhibitor 1)
- Xcr1 (chemokine (C motif) receptor 1)
